Organism: Drosophila melanogaster
Source: FlyEnrichr library GO Biological Process GeneRIF
Set type: genes linked to the term through PubMed papers that mention both

Genes (19):
pcs, sky, hook, Rab8, Rab2, Rab11, Rab7, N, Syx1A, Egfr, numb, Pld, Rab1, temp, Icmt, fz, grk, wls, gish

Gene list: Rab protein signal transduction (GO:0032482)
